Organism: Homo sapiens
Source: KEA3, HIPPIE library
Content: binding partners from HIPPIE

Interacting proteins (18):
- NR2E1 (nuclear receptor subfamily 2 group E member 1)
- VRK1 (VRK serine/threonine kinase 1)
- ZNF524 (zinc finger protein 524)
- DSG1 (desmoglein 1)
- FOXD3 (forkhead box D3)
- CTNNB1 (catenin beta 1)
- JUN (Jun proto-oncogene, AP-1 transcription factor subunit)
- TXNDC5 (thioredoxin domain containing 5)
- RAN (RAN, member RAS oncogene family)
- TSG101 (tumor susceptibility 101)
- FOXP1 (forkhead box P1)
- SP4 (Sp4 transcription factor)
- TWF2 (twinfilin actin binding protein 2)
- FBXO7 (F-box protein 7)
- MAX (MYC associated transcriptional regulator X)
- AIM2 (absent in melanoma 2)
- PLK1 (polo like kinase 1)
- NKX2-1 (NK2 homeobox 1)

Kinase: VRK3 (VRK serine/threonine kinase 3)
